PMC5854644 F9
Homo sapiens, Enrichr library PFOCR Pathways 2023

Study: PMC5854644
Set type: genes read from a pathway figure of a published paper
Resource: https://pfocr.wikipathways.org/

Genes (30):
ERBB2 HOXB7 SIGMAR1 ATP1A1 SOX10 SNAI2 TGFB2 RAF1 SMAD2 MEF2C TGFB1 ERBIN CD44 AKT1 SOX9 AQP1 MAPK14 RAC1 SMAD3 CDC42 TGFBR1 MET ZEB2 ZEB1 ROCK1
TRPV1 RHOA KRAS JUN CDH1
